BROMHEXINE
Homo sapiens, Probes & Drugs

Targets (16):
- RORC (RAR related orphan receptor C): biochemical pActivity 4.95
- ADORA3 (adenosine A3 receptor): biochemical pActivity 4.55
- SLC6A3 (solute carrier family 6 member 3): biochemical pActivity 4.91
- LMNA (lamin A/C): biochemical pActivity 4.5
- TMPRSS2 (transmembrane serine protease 2): inhibitor; biochemical pActivity 6.12
- SLC6A2 (solute carrier family 6 member 2): biochemical pActivity 4.66
- SIGMAR1 (sigma receptor chaperone 1): cellular pActivity 7.4
- CYP3A4 (cytochrome P450 family 3 subfamily A member 4): biochemical pActivity 4.9
- PDE4A (phosphodiesterase 4A): biochemical pActivity 4.58
- AR (androgen receptor): biochemical pActivity 5.32
- KCNH2 (potassium voltage-gated channel subfamily H member 2): biochemical pActivity 4.7
- CYP2D6 (cytochrome P450 family 2 subfamily D member 6 (gene/pseudogene)): cellular pActivity 6.71
- HTT (huntingtin): biochemical pActivity 4.45
- SLC6A4 (solute carrier family 6 member 4): biochemical pActivity 4.77; cellular pActivity 5.82
- ABCB11 (ATP binding cassette subfamily B member 11): biochemical pActivity 4.69
- ACE2 (angiotensin converting enzyme 2): binding agent
